TRIMETHADIONE
Homo sapiens, DGIdb

Targets (4):
- CACNA1I (calcium voltage-gated channel subunit alpha1 I): blocker; ChEMBL
- CYP3A4 (cytochrome P450 family 3 subfamily A member 4): PharmGKB
- CACNA1G (calcium voltage-gated channel subunit alpha1 G): blocker; ChEMBL, TEND, TTD, TdgClinicalTrial
- CACNA1H (calcium voltage-gated channel subunit alpha1 H): blocker; ChEMBL
